Organism: Homo sapiens
Source: DoRothEA, low-confidence levels D and E
Confidence scale: A (highest, curated) to E (lowest, predicted from motifs or co-expression)

Confidence E, negative mode of regulation (452):
ABCA5, ABCC5, ABCD4, ABI2, AGK, AKAP9, ALG6, ANGPTL3, ANKMY2, ANKRD26, ANKRD36C, ANKZF1, ARHGAP12, ARID2, ARL10, ARL17A, ASB3, ATAD2B, ATM, ATXN2, ATXN3, B4GALNT2, BAZ2B, BBS1, BCLAF3,
BCO2, BDP1, BIRC2, BNIPL, BRD10, BRWD1, BUB3, C11orf65, C15orf40, C15orf62, C2orf68, C4orf36, C6orf163, CAPN3, CARD14, CASD1, CATSPER2, CBFA2T2, CCAR1, CCDC125, CCDC14, CCDC30, CCDC66, CCDC93, CCNA2,
CCNT2, CCP110, CCSER1, CDK10, CDK13, CDRT4, CEP152, CEP290, CEP43, CEP44, CEP97, CEPT1, CFAP44, CFAP54, CFAP70, CHIC1, CHORDC1, CIBAR1, CLK3, CMTM1, CMTR2, CNNM4, CNOT4, COA1, COG7,
COPS7B, CPSF6, CRBN, CREB3L4, CREBZF, CRLF3, CSAD, DCP2, DDHD1, DIP2A, DMTF1, DNA2, DNASE1, E2F5, EED, ELK4, ELL3, EMSY, EPCIP, EPG5, EPM2AIP1, ERCC5, ERCC6, ETNK1, EXOC6B,
FAM111A, FAM133B, FAM149B1, FANCL, FAR1, FARP2, FASTKD1, FBXO22, FBXO3, FBXO48, FGFR1OP2, FNBP1L, FOXM1, FSIP2, FUBP1, GAN, GATAD1, GDAP2, GGA2, GLCCI1, GLS, GNRH1, GOLGA6L9, GPALPP1, GPBP1L1,
GPR63, GRAMD1C, GSDMB, GTPBP10, H2BC15, H2BC18, H2BC5, HACE1, HCN3, HELZ, HERC4, HINFP, HMBOX1, HNRNPH1, HP1BP3, HSD17B7, HUS1, HYCC2, HYPK, ICE2, IFT20, IGIP, IKZF2, IKZF5, IMPG1,
INTS8, IP6K2, JMJD7-PLA2G4B, JRKL, KATNAL2, KATNBL1, KHDC4, KIAA1328, KIF27, KIF3A, KIN, KLHL28, KMT5B, KPNA5, KRABD5, LCOR, LCORL, LEAP2, LRCH3, LRIG2, LRRC37A, LRRC37A2, LRRC37B, LRRC69, LSMEM1,
LUC7L3, MAB21L3, MAK, MAP3K7, MARCHF7, MATR3, MAU2, MBOAT2, MBTD1, MCM9, MDM4, MED23, METTL17, MIPOL1, MITD1, MON2, MORC3, MOSMO, MOV10, MSANTD2, MSI2, MSRA, MSS51, MTAP, MTF2,
MTRF1, MYO18A, N4BP2L2, NAA35, NAPB, NAPEPLD, NCBP1, NHLRC2, NOL12, NPIPA1, NPIPA7, NR2C2, NR6A1, NSD3, NSUN3, NSUN6, OFD1, OGT, OPHN1, ORC4, OSBPL2, OTUD4, PAPOLA, PAPOLG, PAXBP1,
PCF11, PCID2, PCMTD1, PCMTD2, PHF6, PHIP, PKD2L2, PLEKHA8, PNISR, POC1B, POGZ, POLG2, PREPL, PRKCI, PROX2, PRP4K, PRPF39, PRPSAP1, PRR14L, PRR4, PTAR1, PTCD3, PTGR3, PURA, PUS10,
PUS7L, PWWP2A, QSER1, RABL2A, RAD52, RAD54B, RALGAPA1, RASA2, RBM12B, RBM14-RBM4, RBM26, RBM41, RBM48, RBM4B, RBM5, RCCD1, RCHY1, RHD, RPAP2, RPRD1A, RPS6KB1, RSRP1, RUFY2, SANBR, SASS6,
SCAI, SEC61A2, SETD4, SFXN1, SGSM3, SH3YL1, SLC23A1, SLC33A1, SLC35E2B, SLC38A9, SLC60A2, SLC71A3P, SLC9A4, SLX4IP, SMAD5, SMC6, SMPD3, SNAPC3, SNRNP48, SPDYA, SPDYE5, SPICE1, SPIN2A, SPP2, SRRM1,
SS18L1, ST7L, STK38, STX16, SUDS3, SUMO3, SUPT20H, SYCP3, TARDBP, TAS2R5, TBC1D32, TBC1D8B, TBL1XR1, TBX19, TDRD3, TDRD6, TEFM, TENT4B, TET2, THAP9, THOC1, TIAL1, TIGD1, TINF2, TMEM116,
TMEM161B, TMEM170A, TMEM212, TMEM260, TMEM41B, TMEM68, TNRC6B, TOP6BL, TRA2A, TRAF6, TRIM52, TRIM68, TRMT10B, TRMT13, TRMT9B, TRPM7, TSLIG2, TTBK2, TTC14, TTC17, TTC5, TUBE1, TUBGCP4, TUT4, UBE2V1,
UBN2, UPF3B, VN1R1, VPS36, VPS8, WBP2NL, WDPCP, WDR27, WDR33, WDR59, WDR73, XPNPEP3, YJEFN3, ZBTB1, ZBTB25, ZBTB26, ZBTB34, ZBTB37, ZBTB41, ZBTB44, ZBTB8B, ZC3H11A, ZC3H11D, ZC3H14, ZC3H8,
ZCCHC8, ZDHHC21, ZFC3H1, ZFP14, ZFP30, ZFP62, ZFYVE19, ZKSCAN1, ZMYM1, ZMYM6, ZNF12, ZNF138, ZNF141, ZNF207, ZNF234, ZNF24, ZNF248, ZNF250, ZNF253, ZNF254, ZNF26, ZNF260, ZNF264, ZNF280D, ZNF283,
ZNF292, ZNF320, ZNF326, ZNF397, ZNF410, ZNF417, ZNF431, ZNF44, ZNF443, ZNF445, ZNF471, ZNF493, ZNF506, ZNF510, ZNF518A, ZNF525, ZNF527, ZNF546, ZNF550, ZNF571, ZNF573, ZNF585A, ZNF587, ZNF605, ZNF607,
ZNF615, ZNF630, ZNF638, ZNF675, ZNF678, ZNF680, ZNF692, ZNF717, ZNF721, ZNF736, ZNF737, ZNF738, ZNF774, ZNF776, ZNF780A, ZNF780B, ZNF782, ZNF785, ZNF793, ZNF808, ZNF814, ZNF84, ZNF841, ZNF875, ZNF891,
ZNF90, ZRANB2

Transcription factor: ZNF91 (zinc finger protein 91)
